GO0061032 visceral serous pericardium development
Mus musculus, miEAA, miRWalk GO mature

microRNAs (9):
mmu-miR-181a-5p mmu-miR-7b-5p mmu-miR-1a-3p mmu-miR-340-5p mmu-miR-124-3p mmu-miR-758-3p mmu-miR-9-5p mmu-miR-363-3p mmu-let-7b-5p
